Cell type: Epithelial cells, Gut
Species: Mus musculus
Database: singleCellBase
Subtypes: Epithelial(basal) cells; Epithelial(ciliated) cells; Proliferating epithelial cells
Papers: Single-cell transcriptome analysis identifies distinct cell types and niche signaling in a primary gastric organoid model
Tissue: Gut

Markers, PMID 30872643 (28):
- Chchd10 (coiled-coil-helix-coiled-coil-helix domain containing 10)
- Meig1 (meiosis expressed gene 1)
- Mlf1 (myeloid leukemia factor 1)
- Cfap126 (cilia and flagella associated protein 126)
- Cfap298 (cilia and flagella associate protien 298)
- Tppp3 (tubulin polymerization-promoting protein family member 3)
- Prr29 (proline rich 29)
- Pierce1 (piercer of microtubule wall 1)
- Cfap206 (cilia and flagella associated protein 206)
- Ift172 (intraflagellar transport 172)
- Lrrc51 (leucine rich repeat containing 51)
- Arhgdig (Rho GDP dissociation inhibitor gamma)
- Drc12 (dynein regulatory complex subunit 12)
- Ift43 (intraflagellar transport 43)
- Elof1 (ELF1 homolog, elongation factor 1)
- Bo
- Cfap119 (cilia and flagella associated protein 119)
- 1700088E04Rik (RIKEN cDNA 1700088E04 gene)
- Rsph1 (radial spoke head 1 homolog (Chlamydomonas))
- Cimip5 (ciliary microtubule inner protein 5)
- Spef1 (sperm flagellar 1)
- Tmem107 (transmembrane protein 107)
- Cimap3 (ciliary microtubule associated protein 3)
- AU040972 (expressed sequence AU040972)
- Tmem212 (transmembrane protein 212)
- Dynlt4 (dynein light chain Tctex-type 4)
- Cfap144 (cilia and flagella associated protein 144)
- Liat1 (ligand of ATE1)

Markers, PMID 30872643 (38):
- Anxa1 (annexin A1)
- Anxa3 (annexin A3)
- Anxa8 (annexin A8)
- App (amyloid beta precursor protein)
- Cat (catalase)
- Dusp6 (dual specificity phosphatase 6)
- Ecm1 (extracellular matrix protein 1)
- Fxyd3 (FXYD domain-containing ion transport regulator 3)
- Glul (glutamate-ammonia ligase)
- Gpx2 (glutathione peroxidase 2)
- Hbegf (heparin-binding EGF-like growth factor)
- Hcar2 (hydroxycarboxylic acid receptor 2)
- Hspb1 (heat shock protein family B (small) member 1)
- Hspb8 (heat shock protein family B (small) member 8)
- Ifitm10 (interferon induced transmembrane protein 10)
- Krt14 (keratin 14)
- Krt17 (keratin 17)
- Krt5 (keratin 5)
- Lgals3 (lectin, galactose binding, soluble 3)
- Lmo1 (LIM domain only 1)
- Ly6a (lymphocyte antigen 6 family member A)
- Mt1 (metallothionein 1)
- Mt2 (metallothionein 2)
- Ociad2 (OCIA domain containing 2)
- Palmd (palmdelphin)
- Perp (PERP, TP53 apoptosis effector)
- Phlda3 (pleckstrin homology like domain, family A, member 3)
- Pitx1 (paired-like homeodomain transcription factor 1)
- Pycard (PYD and CARD domain containing)
- Rab27b (RAB27B, member RAS oncogene family)
- S
- S100a10 (S100 calcium binding protein A10 (calpactin))
- Serpinb5 (serine (or cysteine) peptidase inhibitor, clade B, member 5)
- Sfn (stratifin)
- Sostdc1 (sclerostin domain containing 1)
- Ucp2 (uncoupling protein 2 (mitochondrial, proton carrier))
- Urah (urate (5-hydroxyiso-) hydrolase)
- Vsnl1 (visinin-like 1)

Markers, PMID 30872643 (39):
Ahr, Anxa8, Aqp5, Areg, Avpi1, Bcam, Cd24a, Cd9, Ces1d, Cldn7, Clu, Cyp2f2, Eif3f, Epcam, Ezr, Fam3c, Foxq1, Fxyd3, Gpx2, Gsta4, Gsto1, Klf5, Krt18, Krt19, Krt7,
Krt8, Lmo7, Ly6d, Mafb, Perp, Pthlh, Rab25, S100a14, S100a16, Sfn, Spint2, Sprr1a, Wfdc2, Ywhaq

Markers, PMID 30872643 (36):
Arl6ip1 Aurkb Birc5 Ccdc34 Ccna2 Ccnb1 Ccnb2 Cdc20 Cdca3 Cdca8 Cdk1 Cenpa Cenpe Cenpf Cks1b Ect2 Esco2 H2az1 H2az2 Hmgb1 Hmgb2 Knstrn Mki67 Nusap1 Pbk
Pclaf Prc1 Pttg1 Racg Smc4 Spc24 Stmn1 Tacc3 Top2a Tpx2 Ube2c
